Organism: Homo sapiens
Source: BloodGen3 blood transcription modules
Method: co-expression across 16 blood transcriptome conditions

Genes (17):
EPSTI1 HERC5 HES4 IFI44 IFI44L IFI6 IFIT1 IFIT3 ISG15 LY6E MX1 OAS1 OAS2 OAS3 OASL RSAD2 XAF1

Module: M8.3 Type 1 Interferon
Module aggregate: A28
